# mir-3119

Organism: Homo sapiens
Source: miEAA, miRBase Family precursor

microRNAs (2):
hsa-mir-3119-1, hsa-mir-3119-2
